Organism: Caenorhabditis elegans
Source: WormBase phenotype annotations

Genes whose perturbation gives this phenotype (16):
- cdk-8 (Cyclin-dependent kinase 8): (RNAi) WBPaper00042082
- cic-1 (Cyclin-C): (RNAi) WBPaper00042082
- coq-1 (All trans-polyprenyl-diphosphate synthase PDSS1): (RNAi) WBPaper00036704
- dpy-22 (Mediator of RNA polymerase II transcription subunit 12): (RNAi) WBPaper00042082
- let-49 (Mediator of RNA polymerase II transcription subunit 7): (RNAi) WBPaper00042082
- mdt-10 (Mediator of RNA polymerase II transcription subunit 10): (RNAi) WBPaper00042082
- mdt-15 (Mediator of RNA polymerase II transcription subunit 15): (RNAi) WBPaper00042082
- mdt-18 (Mediator of RNA polymerase II transcription subunit 18): (RNAi) WBPaper00042082
- mdt-8 (Mediator of RNA polymerase II transcription subunit 8): (RNAi) WBPaper00042082
- srf-4: (allele) WBPaper00001576
- srf-8: (allele) WBPaper00001576
- srf-9: (allele) WBPaper00001576
- sur-2 (Mediator of RNA polymerase II transcription subunit 23): (RNAi) WBPaper00042082
- unc-64 (Syntaxin-1A homolog): (allele) WB:WBVar00143056
- Y62F5A.11 (ncRNA): (RNAi) WBPaper00042082
- Y62F5A.12 (Reverse transcriptase domain-containing protein): (RNAi) WBPaper00042082

Further genes annotated to more specific terms (105):
- cepr-104.1 (CEntrosomal Protein Related)
- dpy-27 (Chromosome condensation protein dpy-27)
- F44E2.4 (LDL receptor domain-containing protein)
- strd-1 (STE20-related kinase adapter protein strd-1)
- dex-1 (Dendrite extension defective protein 1)
- unc-13 (Phorbol ester/diacylglycerol-binding protein unc-13;Protein kinase C)
- T04C9.2 (uncharacterized protein)
- ceh-99 (Homeobox domain-containing protein)
- epg-8 (MRG domain-containing protein)
- smd-1 (S-adenosylmethionine decarboxylase beta chain)
- mdt-21 (Mediator of RNA polymerase II transcription subunit 21)
- Y105E8B.9 (Beta-glucuronidase)
- unc-95 (LIM domain-containing protein unc-95)
- cpn-1 (Calponin-homology (CH) domain-containing protein)
- ckr-1 (G-protein coupled receptors family 1 profile domain-containing protein)
- hum-5 (Unconventional myosin-Id)
- F47B3.6 (Protein-tyrosine phosphatase)
- tkr-1 (putative G-protein coupled receptor tkr-1)
- ced-1 (Cell death abnormality protein 1)
- lin-39 (Homeobox protein lin-39)
- fbxb-93 (F-box domain-containing protein)
- C03E10.3 (G protein-coupled receptor)
- Y48G1C.8 (DUF7747 domain-containing protein)
- T28A8.3 (SPK domain-containing protein)
- F47B3.1 (Protein-tyrosine phosphatase)
- unc-6 (Netrin unc-6)
- lem-3 (Ankyrin repeat and LEM domain-containing protein 1 homolog)
- unc-73 (CRAL-TRIO domain-containing protein;DH domain-containing protein;Rho guanine nucleotide exchange factor 26;Triple functional domain protein)
- lbp-5 (Fatty acid-binding protein homolog 5)
- unc-116 (Kinesin heavy chain)
- unc-70 (Spectrin beta chain)
- hst-2 (Heparan sulfate 2-O-sulfotransferase hst-2)
- W03A5.1 (Protein kinase domain-containing protein)
- B0041.8 (Plus3 domain-containing protein)
- unc-40 (Netrin receptor unc-40)
- T08B2.12 (MS Related Protein)
- unc-101 (AP-1 complex subunit mu-1-I;MHD domain-containing protein)
- C38C10.3 (uncharacterized protein)
- F54D8.6 (C2H2-type domain-containing protein)
- pry-1 (Axin-like protein pry-1)
- ceh-13 (Homeobox protein ceh-13)
- B0041.5 (Solute carrier family 35 member F5)
- pqn-20 (Prion-like-(Q/N-rich)-domain-bearing protein)
- F26B1.8 (MS Related Protein)
- F26E4.5 (Tyrosine-protein kinase)
- golg-4 (GRIP domain-containing protein)
- T15D6.9 (Nucleotid_trans domain-containing protein)
- set-25 (Histone-lysine N-methyltransferase set-25)
- Y106G6H.8 (Transmembrane protein 256 homolog)
- T24D1.3 (RING-type domain-containing protein)
- dhs-9 (Dehydrogenase/reductase SDR family member 1)
- ZC262.7 (Kinesin motor domain-containing protein)
- F47G4.14 (uncharacterized protein)
- asd-2 (K Homology domain-containing protein;RNA-binding protein asd-2)
- C37A5.11 (Very-long-chain 3-oxoacyl-CoA synthase)
- lin-59 (putative histone-lysine N-methyltransferase lin-59)
- zfr-1 (DZF domain-containing protein)
- W03D8.8 (BAAT/acyl-CoA thioester hydrolase protein)
- wwp-1 (E3 ubiquitin-protein ligase wwp-1)
- nmy-2 (Myosin-11)
- nas-5 (Zinc metalloproteinase nas-5)
- F34H10.1 (putative ribosomal protein F34H10.1)
- chtb-1 (Chitin binding domain (ChtBD2) containing chtb-1)
- let-526 (ARID domain-containing protein)
- slc-25A42 (Mitochondrial coenzyme A transporter SLC25A42)
- grl-22 (Ground-like domain-containing protein)
- D2007.2 (MSP domain-containing protein;Major sperm protein)
- rpl-17 (Large ribosomal subunit protein uL22)
- hmg-3 (FACT complex subunit ssrp1-B)
- Y37H9A.1 (Copper transport protein 86)
- unc-5 (Netrin receptor unc-5)
- trpp-8 (Trafficking protein particle complex subunit 8)
- klu-2 (C2H2-type domain-containing protein)
- ham-3 (SWI/SNF chromatin-remodeling accessory subunit 1)
- K06A4.15 (ncRNA)
- eif-3.H (Eukaryotic translation initiation factor 3 subunit H)
- unc-71 (Disintegrin and metalloproteinase domain-containing protein unc-71)
- rpom-1 (DNA-directed RNA polymerase)
- C09D4.1 (putative MFS-type transporter C09D4.1)
- cup-2 (Derlin-1)
- ZK973.8 (BTB domain-containing protein)
- Y106G6A.4 (BAR domain-containing protein)
- rnp-6 (Poly(U)-binding-splicing factor rnp-6)
- hse-5 (D-glucuronyl C5-epimerase)
- F54H12.2 (uncharacterized protein)
- tbx-9 (T-box transcription factor tbx-9)
- let-355 (RNA helicase)
- cnd-1 (Neurogenic differentiation factor 1)
- lpd-3 (Bridge-like lipid transfer protein family member 1 C-terminal domain-containing protein)
- capg-1 (Condensin complex subunit capg-1)
- btb-4 (BTB domain-containing protein)
- C17F3.1 (Lipoprotein)
- delm-2 (DEgenerin Linked to Mechanosensation)
- Y34D9A.3 (MIF4G domain-containing protein;THO complex subunit 2;TPR_REGION domain-containing protein;uncharacterized protein)
- pde-6 (Phosphodiesterase;putative 3',5'-cyclic phosphodiesterase pde-6)
- syx-16 (t-SNARE coiled-coil homology domain-containing protein)
- Y55D5A.1 (Mediator complex subunit 8)
- Y56A3A.2 (Membrane-bound transcription factor site-2 protease)
- pst-1 (Adenosine 3'-phospho 5'-phosphosulfate transporter 1)
- eak-6 (Tyrosine-protein phosphatase non-receptor type eak-6)
- C48E7.7 (MS Related Protein)
- ZC581.9 (Protein kinase domain-containing protein)
- unc-50 (Protein unc-50)
- cua-1 (P-type Cu(+) transporter)
- dsbn-1 (Dysbindin protein homolog)

Phenotype: cord commissures variant
Variations in the structure, organization or path of axon tracts that grow circumferentially around the animal in a single, directed trajectory to bridge the ventral and dorsal cords, compared to control animals.
Identifier: WBPhenotype:0000014
Parent terms: is a commissure variant
Child terms with annotated genes: cord commissures fail to reach target (107)
